Relations of Homo sapiens HSPA4 in curated interaction databases, through Pathway Commons

HSPA4 interacts with AAR2 (BioGRID) [PMID 28515276]; ABCC2 (BioGRID) [PMID 21059598]; ABL1 (BioGRID) [PMID 15937340, 16723087]; ABRAXAS1 (BioGRID) [PMID 19261749]; ACADM (BioGRID) [PMID 31536960]; ACBD3 (BioGRID) [PMID 35831314]; ACE2 (BioGRID) [PMID 36057605, 888800000958]; ACTB (BioGRID) [PMID 35831314]; ACTG1 (BioGRID) [PMID 35831314]; AGR2 (BioGRID) [PMID 30575818]; AGTRAP (IntAct/BioGRID) [PMID 25416956]; AIMP2 (BioGRID) [PMID 16135753, 31792442, 32315177, 35546148]; AIPL1 (BioGRID) [PMID 18408180]; AIRE (BioGRID) [PMID 15150263]; AKAP1 (BioGRID) [PMID 34079125]; AKT1 (BioGRID) [PMID 12750378]; ALMS1 (BioGRID) [PMID 35271311]; AMFR (BioGRID) [PMID 21343306]; ANLN (BioGRID) [PMID 31586073]; AP1M1 (BioGRID) [PMID 31536960]; AP5Z1 (BioGRID) [PMID 33961781]; APAF1 (BioGRID) [PMID 10934467, 22143029, 31577950]; APBB1 (IntAct) [PMID 24284412]; APEX2 (BioGRID) [PMID 35883419]; APOBEC3G (BioGRID) [PMID 21228271].
HSPA4 interacts with APP (BioGRID) [PMID 17317785]; APPBP2 (IntAct/BioGRID) [PMID 25416956, 32296183]; APTX (BioGRID) [PMID 15367657]; AQP2 (BioGRID) [PMID 29242247]; AR (BioGRID) [PMID 14517289, 30446660]; ARHGAP24 (BioGRID) [PMID 36168627]; ARMC5 (BioGRID) [PMID 35687106]; ASB9 (BioGRID) [PMID 17148442]; ASH2L (BioGRID) [PMID 35831314]; ASPM (BioGRID) [PMID 35271311]; ASXL2 (BioGRID) [PMID 19001415]; ATG16L1 (BioGRID) [PMID 20639872, 30196744]; ATG9A (BioGRID) [PMID 35271311]; ATR (BioGRID) [PMID 21566061]; ATXN1 (BioGRID) [PMID 17127076]; ATXN3 (BioGRID) [PMID 30455355]; AURKA (BioGRID) [PMID 17851643]; BAG1 (BIND/BioGRID) [PMID 9305631, 10671488, 11231577, 11520069, 12874020, 15603737 and 3 more]; BAG2 (BioGRID) [PMID 16169850, 27187154, 35271311]; BAG3 (BioGRID) [PMID 12750378, 19229298, 20368414, 21233200, 23824909, 28859986 and 3 more]; BAG4 (BioGRID) [PMID 14559896]; BAG5 (BIND/BioGRID) [PMID 15603737, 21358815, 32850835]; BAP1 (BioGRID) [PMID 35446349]; BARD1 (BioGRID) [PMID 26022179]; BAX (BioGRID) [PMID 15388581].
HSPA4 interacts with BCAS3 (BioGRID) [PMID 34240781]; BCAS4 (BioGRID) [PMID 34240781]; BCL2L11 (BioGRID) [PMID 19622774]; BCL2L12 (BioGRID) [PMID 19376117]; BCL3 (BioGRID) [PMID 20547759]; BCOR (BioGRID) [PMID 16943429]; BCR (BioGRID) [PMID 16723087]; BGLT3 (BioGRID) [PMID 32347575]; BIRC3 (BioGRID) [PMID 30948266]; BLNK (BioGRID) [PMID 21822214]; BRAF (BioGRID) [PMID 27034005, 28146421]; BRCA1 (BioGRID) [PMID 26831064]; BRCA2 (BioGRID) [PMID 35271311]; BRD4 (BioGRID) [PMID 31239290]; BRF1 (BioGRID) [PMID 30413534]; BRMS1 (BioGRID/HPRD) [PMID 16919237]; BTF3 (BioGRID) [PMID 33644029, 35271311]; CALM1 (BioGRID) [PMID 7887964]; CALM2 (BioGRID) [PMID 7887964]; CALM3 (BioGRID) [PMID 7887964]; CAND1 (BioGRID) [PMID 22863883]; CAPZB (BioGRID) [PMID 35271311]; CARS1 (BioGRID) [PMID 22863883]; CBFB (IntAct/BioGRID) [PMID 34591612]; CBL (BioGRID) [PMID 21203488].
HSPA4 interacts with CCDC117 (BioGRID) [PMID 26186194, 33961781]; CCDC8 (BioGRID) [PMID 24711643]; CCDC90B (BioGRID) [PMID 35271311]; CCNF (BioGRID) [PMID 36114006]; CCP110 (BioGRID) [PMID 35271311]; CCT2 (BioGRID) [PMID 26344197]; CD40 (BioGRID/HPRD) [PMID 12356871]; CDC25C (BioGRID) [PMID 17525741]; CDC34 (BioGRID) [PMID 29564676]; CDC37 (BioGRID/HPRD) [PMID 10409742, 35831314]; CDC73 (IntAct/BioGRID/HPRD) [PMID 16169070]; CDCP1 (BioGRID) [PMID 34909679]; CDK1 (BioGRID) [PMID 17525741]; CDK11B (BioGRID) [PMID 15344906]; CDK2 (BioGRID) [PMID 21319273]; CDK3 (BioGRID) [PMID 26186194]; CDK5RAP3 (BioGRID) [PMID 20164180, 20228063]; CDKN2A (IntAct/BioGRID) [PMID 17955473]; CEBPG (BioGRID) [PMID 35831314]; CEP295 (BioGRID) [PMID 35271311]; CFAP52 (BioGRID) [PMID 15967112]; CFTR (IntAct/BioGRID) [PMID 17272822, 18556464, 18716059, 19098309, 26618866, 36012204]; CGAS (IntAct/BioGRID) [PMID 30833792]; CHAT (BioGRID) [PMID 29311808]; CHD8 (BioGRID) [PMID 35831314].
HSPA4 interacts with CHMP4C (BioGRID) [PMID 31586073]; CHTF18 (BioGRID) [PMID 12930902]; CLPP (BioGRID) [PMID 31536960]; CLTA (BioGRID) [PMID 35271311]; CLTB (BioGRID) [PMID 35271311]; CLTC (IntAct/BioGRID) [PMID 26496610, 35271311]; COA7 (BioGRID) [PMID 35831314]; COL6A1 (BioGRID) [PMID 31536960]; COMMD1 (BioGRID) [PMID 19802386]; COPS5 (IntAct/BioGRID) [PMID 21145461]; CPEB1 (IntAct/BioGRID) [PMID 35140242]; CPS1 (BioGRID) [PMID 26344197]; CREB1 (IntAct/BioGRID) [PMID 35140242]; CRMP1 (BioGRID) [PMID 22863883]; CRYAB (BioGRID) [PMID 12812987]; CRYBG3 (BioGRID) [PMID 35271311]; CSK (IntAct/BioGRID) [PMID 31980649]; CSNK1A1 (BioGRID) [PMID 22824801]; CSNK2A1 (BioGRID) [PMID 22824801]; CTNNBL1 (BioGRID) [PMID 21385873]; CTU1 (BioGRID) [PMID 19017811]; CUEDC2 (BioGRID) [PMID 24685480]; CUL1 (IntAct/BioGRID) [PMID 12684064, 21145461]; CUL3 (IntAct/BioGRID) [PMID 12684064, 21145461, 35563538]; CUL5 (IntAct/BioGRID) [PMID 19933325, 21145461].
HSPA4 interacts with CYLD (BioGRID) [PMID 27591049]; CYP2W1 (BioGRID) [PMID 33961781]; CYP51A1 (BioGRID) [PMID 31536960]; DCAF1 (BioGRID) [PMID 35271311]; DCLRE1B (BioGRID) [PMID 19411856]; DDIAS (BioGRID) [PMID 28079882]; DDIT4 (IntAct/BioGRID/HPRD) [PMID 16713569]; DDRGK1 (BioGRID) [PMID 32807901]; DENND2D (BioGRID) [PMID 26186194, 33961781]; DHFR2 (BioGRID) [PMID 34079125]; DLD (IntAct/BioGRID) [PMID 29128334]; DNAJA1 (BioGRID) [PMID 26344197]; DNAJA2 (BioGRID) [PMID 26344197]; DNAJA4 (BioGRID) [PMID 26344197]; DNAJB1 (BioGRID) [PMID 14503850, 26344197, 27708256, 33957083, 35271311]; DNAJB14 (BioGRID) [PMID 33957083]; DNAJB2 (BioGRID) [PMID 21625540, 22219199, 28504929, 33957083]; DNAJB3 (BioGRID) [PMID 33957083]; DNAJB4 (BioGRID) [PMID 26344197, 33957083, 35271311]; DNAJB5 (BioGRID) [PMID 26344197, 35271311]; DNAJB8 (BioGRID) [PMID 28504929, 33957083]; DNAJC10 (BioGRID) [PMID 26344197]; DNAJC12 (BioGRID) [PMID 33957083]; DNAJC3 (BioGRID) [PMID 11116152, 26344197]; DNAJC5 (BioGRID) [PMID 19098309, 29167402].
HSPA4 interacts with DNAJC5B (BioGRID) [PMID 33957083]; DNAJC7 (BioGRID) [PMID 18620420, 20661446, 26344197, 33957083, 35271311]; DNAJC9 (BioGRID) [PMID 35271311]; DNM1L (IntAct/BioGRID) [PMID 29128334]; DNMBP (BioGRID) [PMID 14506234]; DNMT1 (BioGRID) [PMID 21745816]; DSN1 (BioGRID) [PMID 35271311]; DTL (BioGRID) [PMID 16861906]; DUSP1 (BioGRID/HPRD) [PMID 15677475]; DVL2 (BioGRID) [PMID 34299191]; EFTUD2 (BioGRID) [PMID 28515276]; EGFR (IntAct/BioGRID) [PMID 12006493, 18271526, 20029029, 24658140, 25402006, 31980649]; EGLN3 (BioGRID) [PMID 26972000]; ELP4 (BioGRID) [PMID 33961781]; EMC1 (BioGRID) [PMID 27342126]; EMC2 (BioGRID) [PMID 27342126]; ENDOG (BioGRID) [PMID 16133872, 23764847]; ENTR1 (BioGRID) [PMID 29395067]; EPAS1 (BioGRID) [PMID 19940151]; EPM2A (BioGRID) [PMID 28675297]; ERBB2 (BioGRID) [PMID 12006493, 17239458, 21503962]; ERG (BioGRID) [PMID 21183741]; ERLIN2 (BioGRID) [PMID 21343306]; ESR1 (BioGRID/HPRD) [PMID 9222609, 15538384, 15556606, 20348541, 21503962, 27483141]; ESR2 (BioGRID) [PMID 21951318].
HSPA4 interacts with ETAA1 (BioGRID) [PMID 35271311]; EXPH5 (BioGRID) [PMID 35271311]; EZH2 (BioGRID) [PMID 36517590]; EZR (BioGRID) [PMID 26344197]; FAF1 (BioGRID) [PMID 15596450, 22863883, 22876279, 23293021, 28443643, 35704671]; FAM114A1 (BioGRID) [PMID 22863883]; FANCC (BioGRID) [PMID 11500375, 15299030]; FBXW8 (BioGRID) [PMID 21946088]; FES (BioGRID) [PMID 9222609]; FGD5 (BioGRID) [PMID 33762435]; FGFR3 (BioGRID) [PMID 21487019]; FKBP4 (BioGRID) [PMID 10642522]; FKBP5 (BioGRID) [PMID 20661446]; FOCAD (BioGRID) [PMID 35831314]; FTH1 (BioGRID) [PMID 31536960]; FUNDC1 (BioGRID) [PMID 30591555]; FYN (IntAct/BioGRID) [PMID 31980649]; FZR1 (BioGRID) [PMID 33306668]; G3BP1 (BioGRID) [PMID 26777405]; GABARAP (IntAct) [PMID 20562859]; GABARAPL1 (IntAct) [PMID 20562859]; GABARAPL2 (IntAct) [PMID 20562859]; GABPB1 (BioGRID) [PMID 35831314]; GART (BioGRID) [PMID 22863883]; GATA1 (BioGRID/HPRD) [PMID 17167422].
HSPA4 interacts with GBA1 (BioGRID) [PMID 22160715]; GLDC (BioGRID) [PMID 34244482]; GOLGA6L2 (IntAct/BioGRID) [PMID 30021884]; GPC1 (BioGRID) [PMID 27576135]; GPR37 (BioGRID) [PMID 14532270]; GRB10 (IntAct/BioGRID) [PMID 31980649]; GRK5 (BioGRID) [PMID 22952844]; GRPEL1 (BioGRID) [PMID 26344197]; GRPEL2 (HPRD) [PMID 9694873]; GRWD1 (BioGRID) [PMID 29991511]; GSK3B (BioGRID) [PMID 21985244, 22824801]; GUCY1A1 (HPRD) [PMID 17873020]; GUCY1A2 (BioGRID) [PMID 17873020]; GZMA (BioGRID) [PMID 18485875]; GZMB (BioGRID) [PMID 12874291]; H3C1 (BioGRID) [PMID 26527279]; H3C10 (BioGRID) [PMID 26527279]; H3C11 (BioGRID) [PMID 26527279]; H3C12 (BioGRID) [PMID 26527279]; H3C2 (BioGRID) [PMID 26527279]; H3C3 (BioGRID) [PMID 26527279]; H3C4 (BioGRID) [PMID 26527279]; H3C6 (BioGRID) [PMID 26527279]; H3C7 (BioGRID) [PMID 26527279]; H3C8 (BioGRID) [PMID 26527279].
HSPA4 interacts with HADHA (BioGRID) [PMID 31536960]; HAP1 (BioGRID) [PMID 11133992]; HAPSTR1 (BioGRID) [PMID 35776542]; HCFC1 (BioGRID) [PMID 12670868, 35831314]; HDAC1 (BioGRID) [PMID 11777905, 35831314]; HDAC2 (BioGRID) [PMID 11777905, 35831314]; HDAC3 (BioGRID/HPRD) [PMID 11777905]; HDAC5 (BioGRID) [PMID 21081666]; HDAC6 (BioGRID) [PMID 23703321, 35676659]; HDAC8 (BioGRID) [PMID 16809764]; HECTD1 (BioGRID) [PMID 33711283]; HES1 (BioGRID) [PMID 18550849]; HEXIM1 (BioGRID) [PMID 29845934]; HIF1A (BioGRID) [PMID 14726529, 15319539, 16507982, 16951198, 19802386, 19940151 and 2 more]; HMGCLL1 (BioGRID) [PMID 31536960]; HNF1A (IntAct/BioGRID) [PMID 35140242]; HNRNPD (BioGRID) [PMID 10205060, 16556936, 18573886, 22128174]; HNRNPK (BioGRID) [PMID 22939629]; HOPX (BioGRID) [PMID 22824801]; HPCAL1 (BioGRID) [PMID 11707406]; HPSE (IntAct/BioGRID) [PMID 30833792]; HSBP1 (BioGRID) [PMID 9649501]; HSF1 (BioGRID) [PMID 1628823, 9222609, 14532117, 20565132, 36339263]; HSF2 (BioGRID) [PMID 36385105]; HSP90AA1 (IntAct/BioGRID/HPRD) [PMID 10409742, 16083881, 16314389, 17873020, 18408180, 18620420 and 9 more].
HSPA4 interacts with HSP90AB1 (BioGRID) [PMID 26344197, 29930177, 33239621, 35271311, 35831314]; HSPA1A (BioGRID) [PMID 32687490, 33957083, 35271311]; HSPA1B (BioGRID) [PMID 32687490, 33957083, 35271311]; HSPA1L (BioGRID) [PMID 35271311]; HSPA2 (BioGRID) [PMID 35271311]; HSPA4L (BioGRID) [PMID 35831314]; HSPA5 (BioGRID) [PMID 22939629, 35271311, 35831314]; HSPA6 (BioGRID) [PMID 33957083]; HSPA7 (BioGRID) [PMID 32687490, 33957083, 35271311]; HSPA8 (IntAct/BioGRID) [PMID 18408180, 22939629, 22990239, 25036637, 25864199, 26344197 and 7 more]; HSPA9 (BioGRID) [PMID 26344197]; HSPB1 (IntAct/BioGRID) [PMID 25277244, 27187154]; HSPBP1 (BioGRID/HPRD) [PMID 14503850, 19659607]; HSPD1 (BioGRID) [PMID 26344197]; HSPE1 (BioGRID) [PMID 26344197]; HSPH1 (BioGRID) [PMID 22863883, 26344197]; HTT (BIND) [PMID 15654337]; HUWE1 (BioGRID) [PMID 21298030, 25147182]; IFI16 (BioGRID) [PMID 31665637]; IKBKG (BioGRID/HPRD) [PMID 16697380, 20368414]; INKA2 (BioGRID) [PMID 31081062]; INO80 (BioGRID) [PMID 33658435]; INSIG1 (BioGRID) [PMID 32322062]; INSIG2 (BioGRID) [PMID 32322062]; IRAK1 (BioGRID) [PMID 15647277].
HSPA4 interacts with IRS4 (BioGRID) [PMID 11912194]; ISG15 (BioGRID) [PMID 16884686]; JMJD6 (BioGRID) [PMID 22863883]; JUN (IntAct) [PMID 25609649]; JUP (BioGRID) [PMID 22863883]; KARS1 (BioGRID) [PMID 22863883]; KAT2B (BioGRID) [PMID 16582966]; KAT6A (BioGRID) [PMID 19001415]; KCND3 (BioGRID) [PMID 29259226]; KCNH2 (BioGRID) [PMID 12775586, 29259226]; KCNJ10 (IntAct/BioGRID) [PMID 28514442]; KCNQ1 (BioGRID) [PMID 19114714]; KCTD9 (BioGRID) [PMID 36055981]; KDM4B (BioGRID) [PMID 21502505]; KDM4D (IntAct/BioGRID) [PMID 24981860]; KIAA1191 (BioGRID) [PMID 33961781]; KIAA1549 (BioGRID) [PMID 27034005, 28146421]; KIF14 (BioGRID) [PMID 31586073]; KLC2 (BioGRID) [PMID 35831314]; KLF16 (IntAct/BioGRID) [PMID 35140242]; KLF8 (IntAct/BioGRID) [PMID 35140242]; KMT5C (BioGRID) [PMID 19486527]; KNL1 (BioGRID) [PMID 35271311]; KPNA1 (BioGRID) [PMID 10964507]; KPNA2 (BIND/HPRD) [PMID 10964507].
HSPA4 interacts with KRT18 (BioGRID) [PMID 7529764]; KSR1 (HPRD) [PMID 10409742]; LARP7 (BioGRID) [PMID 29845934]; LIG1 (BioGRID) [PMID 35831314]; LIMK1 (BioGRID) [PMID 17512523]; LIN37 (BioGRID) [PMID 17671431]; LMBR1L (BioGRID) [PMID 31073040]; LMNB1 (BioGRID) [PMID 35831314]; LRRK2 (IntAct/BioGRID) [PMID 19826009, 31046837]; MACROH2A1 (BioGRID) [PMID 17158748]; MAP1B (BioGRID) [PMID 35777956]; MAP1LC3A (IntAct) [PMID 20562859]; MAP1LC3B (IntAct) [PMID 20562859]; MAP2K1 (HPRD) [PMID 10409742]; MAP2K2 (IntAct/BioGRID/HPRD) [PMID 10409742, 31980649]; MAP2K3 (IntAct/BioGRID) [PMID 31980649]; MAP3K11 (BioGRID) [PMID 24912674]; MAP3K3 (IntAct/BioGRID) [PMID 14743216]; MAP3K5 (BioGRID) [PMID 20349136]; MAPK6 (IntAct/BioGRID) [PMID 26972000]; MAPK7 (BioGRID) [PMID 23428871]; MAPT (IntAct/BioGRID) [PMID 14962978, 18500754, 21985244, 22343013, 23271055, 29274099 and 3 more]; MARK2 (BioGRID) [PMID 35831314]; MARK4 (BioGRID) [PMID 14594945]; MAT2A (BioGRID) [PMID 33961781].
HSPA4 interacts with MBOAT1 (IntAct/BioGRID) [PMID 26496610]; MCL1 (BioGRID) [PMID 19148187, 21298030]; MDM2 (BioGRID) [PMID 20540933, 32874188]; MEN1 (BioGRID) [PMID 15254225, 31497350]; MEPCE (BioGRID) [PMID 29845934]; MET (BioGRID) [PMID 21325980]; METTL14 (BioGRID) [PMID 36597993]; METTL18 (BioGRID) [PMID 23349634]; METTL21A (IntAct/BioGRID) [PMID 23349634, 26186194, 28514442, 33961781]; METTL3 (IntAct/BioGRID) [PMID 29507755]; MGRN1 (BioGRID) [PMID 23756845]; MIS12 (BioGRID) [PMID 35271311]; MKKS (BioGRID) [PMID 18094050]; MME (BioGRID) [PMID 17342744]; MMGT1 (BioGRID) [PMID 27342126]; MOB3C (BioGRID) [PMID 37536630]; MORF4L1 (BioGRID) [PMID 17573780, 35271311]; MORF4L2 (BioGRID) [PMID 17573780]; MOV10 (BioGRID) [PMID 22658674]; MRGBP (BioGRID) [PMID 12963728, 17573780]; MSN (BioGRID) [PMID 26344197]; MTOR (BioGRID) [PMID 18505677]; MTUS1 (BioGRID) [PMID 35271311]; MUC1 (BioGRID) [PMID 16158055]; MYC (BioGRID) [PMID 29467282, 35013218, 36424410].
HSPA4 interacts with MYCN (BioGRID) [PMID 35013218]; MYH10 (BioGRID) [PMID 35831314]; MYH14 (BioGRID) [PMID 35831314]; MYLK2 (IntAct/BioGRID) [PMID 31980649]; MYOC (BioGRID) [PMID 16289162]; MYOCD (BioGRID) [PMID 19237536]; NAA10 (BioGRID) [PMID 27708256]; NAA40 (BioGRID) [PMID 33916271]; NBN (BioGRID) [PMID 15758953]; NCL (BioGRID) [PMID 35831314]; NCOR1 (BioGRID) [PMID 14527417]; NDC80 (BioGRID) [PMID 35271311]; NDRG1 (BioGRID) [PMID 19622774]; NEDD8 (IntAct/BioGRID) [PMID 21145461, 31577950, 34642328]; NF2 (IntAct/BioGRID) [PMID 24366813]; NFKB1 (DIP/BioGRID) [PMID 9250404]; NFKBIA (DIP) [PMID 9250404]; NFX1 (BioGRID) [PMID 31059266]; NHLRC1 (BioGRID) [PMID 19892702]; NINL (BioGRID) [PMID 26485645]; NLRP12 (BioGRID) [PMID 17947705]; NOD1 (HPRD) [PMID 16083881]; NOS1 (BioGRID) [PMID 15466472]; NOS2 (BioGRID) [PMID 23438482]; NOX5 (BioGRID) [PMID 23023377].
HSPA4 interacts with NPM1 (BioGRID) [PMID 23402259, 35831314]; NQO1 (BioGRID) [PMID 11821413]; NR1I3 (BioGRID) [PMID 29101097]; NR2C2 (BioGRID) [PMID 30463901]; NR3C1 (BioGRID) [PMID 15004035, 16131566, 35124280]; NR3C2 (HPRD) [PMID 9392437]; NSL1 (BioGRID) [PMID 35271311]; NTRK1 (BioGRID) [PMID 20663926, 25921289]; NUB1 (BioGRID) [PMID 18408180]; NUF2 (BioGRID) [PMID 35271311]; NXF1 (BioGRID) [PMID 22658674]; OBI1 (BioGRID) [PMID 35271311]; OFD1 (IntAct/BioGRID) [PMID 26638075]; OGT (BioGRID) [PMID 35831314]; OLA1 (BioGRID) [PMID 23412384]; OLR1 (HPRD) [PMID 15792802]; OPRD1 (BioGRID) [PMID 11054417]; OPTN (BioGRID) [PMID 35831314]; OTUB1 (IntAct/BioGRID) [PMID 26752685]; PA2G4 (BioGRID) [PMID 24651434, 27464702]; PABPN1 (BioGRID) [PMID 26414348]; PACRG (BioGRID) [PMID 14532270]; PAICS (BioGRID) [PMID 31536960]; PARD6G (BioGRID) [PMID 14676191]; PARK7 (BioGRID) [PMID 15525661, 20156966].
HSPA4 interacts with PARP1 (BioGRID) [PMID 35831314]; PAWR (BioGRID) [PMID 35831314]; PC (BioGRID) [PMID 35657686]; PCBP4 (BioGRID) [PMID 33961781]; PCDH7 (BioGRID) [PMID 36762613]; PCGF1 (BioGRID) [PMID 16943429]; PDPK1 (IntAct/BioGRID) [PMID 31980649]; PELP1 (BioGRID) [PMID 35831314]; PFDN2 (BioGRID) [PMID 35831314]; PGR (BioGRID) [PMID 18620420]; PHB1 (BioGRID) [PMID 27025967]; PHF1 (BioGRID) [PMID 29846670]; PHLDA1 (BioGRID/HPRD) [PMID 17024176]; PHLPP2 (IntAct/BioGRID) [PMID 28330616]; PHOSPHO1 (IntAct/BioGRID) [PMID 28330616]; PIH1D1 (BioGRID) [PMID 28515276]; PIM1 (BioGRID) [PMID 15798097]; PINK1 (BioGRID) [PMID 18359116, 21151955, 31300519]; PLEKHA4 (BioGRID) [PMID 31091453]; PLK1 (BioGRID) [PMID 21887822]; PMF1 (BioGRID) [PMID 35271311]; PNPLA5 (BioGRID) [PMID 33961781]; POLQ (BioGRID) [PMID 35271311]; POLR3F (BioGRID) [PMID 35271311]; POU2F1 (BioGRID) [PMID 27465491].
HSPA4 interacts with POU6F2 (IntAct/BioGRID) [PMID 32296183]; PPAT (BioGRID) [PMID 22863883]; PPM1A (BioGRID) [PMID 35831314]; PPM1G (BioGRID) [PMID 22863883]; PPP1CA (BioGRID/HPRD) [PMID 17274640]; PPP1CB (BioGRID) [PMID 17274640]; PPP1CC (BioGRID) [PMID 17274640]; PPP1R10 (BioGRID) [PMID 20516061]; PPP1R7 (BioGRID) [PMID 35831314]; PPP5C (BioGRID) [PMID 15383005]; PPP6R1 (IntAct/BioGRID) [PMID 24255178]; PRDX3 (BioGRID) [PMID 31536960]; PRDX4 (BioGRID) [PMID 31536960]; PREP (BioGRID) [PMID 26344197]; PRKAA1 (BioGRID) [PMID 16306228]; PRKACA (BioGRID) [PMID 31189917]; PRKAR2A (BioGRID) [PMID 35271311]; PRKCB (BioGRID) [PMID 16954220]; PRKCD (BioGRID) [PMID 20395553]; PRKCG (BioGRID) [PMID 20395553]; PRKN (BIND/IntAct/BioGRID) [PMID 12676955, 14532270, 15603737, 16714300, 18248624, 18784277 and 3 more]; PRMT1 (BioGRID) [PMID 34728620]; PRNP (BioGRID) [PMID 20964628]; PRPF31 (BioGRID) [PMID 35831314]; PRPF8 (BioGRID) [PMID 28515276].
HSPA4 interacts with PRR14L (BioGRID) [PMID 35271311]; PRSS23 (IntAct/BioGRID/HPRD) [PMID 16169070]; PSMC2 (BioGRID) [PMID 21767633]; PSMD10 (BioGRID) [PMID 24338975]; PSMD14 (BioGRID) [PMID 35530310]; PSMD2 (BioGRID) [PMID 35831314]; PSMD4 (BioGRID) [PMID 19349277]; PTEN (BioGRID) [PMID 31685992]; PTGS2 (BioGRID) [PMID 23109422]; PTPN23 (IntAct/BioGRID) [PMID 28330616]; PTPRR (BioGRID) [PMID 28675297]; PXN (IntAct/BioGRID) [PMID 31980649]; PYCR2 (BioGRID) [PMID 31536960]; RAB29 (BioGRID) [PMID 24510904]; RAD50 (BioGRID) [PMID 35831314]; RAD52 (BioGRID) [PMID 19338310]; RAF1 (BioGRID/HPRD) [PMID 16093354, 16322212, 28146421]; RANBP6 (BioGRID) [PMID 22863883]; RAP1A (BioGRID) [PMID 15207703]; RARA (BioGRID) [PMID 23402259, 35831314]; RBBP4 (BioGRID) [PMID 35831314]; RBBP5 (BioGRID) [PMID 35831314]; RBBP6 (BioGRID) [PMID 22130672]; RBBP7 (BioGRID) [PMID 35831314]; RBBP8 (BioGRID) [PMID 35271311].
HSPA4 interacts with RBM39 (BioGRID) [PMID 28302793]; RBMX (BioGRID) [PMID 35831314]; RBX1 (BioGRID) [PMID 30349055]; RC3H1 (BioGRID) [PMID 30209976]; RC3H2 (BioGRID) [PMID 30209976]; RCOR1 (BioGRID) [PMID 18657505]; RDX (BioGRID) [PMID 26344197]; RECQL4 (BioGRID) [PMID 29229926]; REL (DIP/BioGRID) [PMID 9250404]; RELA (DIP/BioGRID) [PMID 9250404]; RHO (BioGRID) [PMID 12754272]; RICTOR (BioGRID) [PMID 17461779, 18505677]; RIGI (BioGRID) [PMID 32513696]; RIN3 (IntAct/BioGRID) [PMID 32552912]; RIPK4 (IntAct/BioGRID) [PMID 26972000]; RNF34 (BioGRID) [PMID 35271311]; RNF43 (BioGRID) [PMID 35676246]; RNF8 (BioGRID) [PMID 35831895]; RO60 (BioGRID) [PMID 22863883]; RPAP3 (BioGRID) [PMID 28561026]; RPS3 (BioGRID) [PMID 16314389]; RPSA (BioGRID) [PMID 22939629]; RPTOR (BioGRID) [PMID 16962653]; RRM2 (BioGRID) [PMID 25452130]; RUFY1 (BioGRID) [PMID 36282215].
HSPA4 interacts with RUVBL1 (BioGRID) [PMID 20371770, 35831314]; SAP30 (BioGRID) [PMID 35831314]; SAR1B (BioGRID) [PMID 35271311]; SCLT1 (IntAct/BioGRID) [PMID 26638075]; SCRN1 (BioGRID) [PMID 35831314]; SDHA (IntAct/BioGRID) [PMID 29128334]; SEC23A (BioGRID) [PMID 22863883]; SEC23IP (BioGRID) [PMID 26344197]; SELENOS (BioGRID) [PMID 15215856]; SENP8 (BioGRID) [PMID 31577950]; SGK1 (BioGRID) [PMID 16895519]; SGO2 (BioGRID) [PMID 35271311]; SGTA (BioGRID) [PMID 12482202, 16777091, 24753260]; SH3BGRL (IntAct/BioGRID) [PMID 31980649, 34870550]; SHC1 (IntAct/BioGRID) [PMID 31980649]; SHMT2 (BioGRID) [PMID 22658674]; SIK2 (BioGRID) [PMID 24129571]; SIN3A (BioGRID) [PMID 35831314]; SIRPA (BioGRID) [PMID 19299420]; SIRT1 (BioGRID) [PMID 19343720]; SIRT3 (BioGRID) [PMID 19343720]; SIRT6 (BioGRID) [PMID 34244565]; SIRT7 (BioGRID) [PMID 22586326]; SKP2 (BioGRID) [PMID 34499769]; SLC27A3 (IntAct/BioGRID) [PMID 28514442].
HSPA4 interacts with SLC2A14 (BioGRID) [PMID 31536960]; SLC2A3 (BioGRID) [PMID 31536960]; SLC9A1 (BioGRID) [PMID 27751915]; SMAD2 (BioGRID) [PMID 18729074]; SMAD3 (BioGRID/HPRD) [PMID 12963786, 18729074]; SMG1 (BioGRID) [PMID 20371770]; SNAI1 (BioGRID) [PMID 29331416]; SNCA (IntAct/BioGRID) [PMID 14711827, 17010992, 17012257, 21358815, 21832061, 21985244 and 1 more]; SNRPE (BioGRID) [PMID 16322212]; SNX20 (IntAct/BioGRID) [PMID 28514442]; SOD1 (IntAct/BioGRID) [PMID 15198682, 15358145, 17992192, 29128334]; SP1 (IntAct/BioGRID) [PMID 35140242, 35831314]; SPAG9 (BioGRID) [PMID 35831314]; SPC24 (BioGRID) [PMID 35271311]; SPC25 (BioGRID) [PMID 35271311]; SPG21 (BioGRID) [PMID 35831314]; SQSTM1 (BioGRID) [PMID 14702098, 33545068]; SRC (IntAct/BioGRID) [PMID 31980649]; SSH1 (BioGRID) [PMID 28675297]; SSTR3 (BioGRID) [PMID 19071123]; ST13 (BioGRID) [PMID 10642522, 27708256]; STAT2 (BioGRID) [PMID 35831314]; STIP1 (BioGRID) [PMID 9452498, 10642522, 11877417, 21235734, 26344197, 33239621 and 1 more]; STK40 (BioGRID) [PMID 28089446]; STUB1 (BioGRID/HPRD) [PMID 10330192, 12574167, 14532117, 15538384, 16169850, 16275660 and 45 more].
HSPA4 interacts with SUDS3 (BioGRID) [PMID 35831314]; SUGT1 (BioGRID) [PMID 17466273]; SUPT6H (BioGRID) [PMID 35831314]; SYVN1 (BioGRID) [PMID 35271311]; TAB1 (IntAct) [PMID 14743216]; TAF6 (BioGRID) [PMID 35831314]; TAF7 (BioGRID) [PMID 35831314]; TAGLN2 (BioGRID) [PMID 26344197]; TAGLN3 (BioGRID) [PMID 26344197]; TARDBP (BioGRID) [PMID 20020773, 20804554, 26936937, 33908654]; TCAP (IntAct/BioGRID) [PMID 28514442, 33961781]; TCF7L2 (IntAct/BioGRID) [PMID 30833792]; TCL1A (BioGRID) [PMID 23160471]; TCP1 (BioGRID) [PMID 14532270]; TEAD3 (IntAct/BioGRID) [PMID 24366813]; TELO2 (BioGRID) [PMID 20801936]; TERF1 (BioGRID) [PMID 20811636]; TERF2 (BioGRID) [PMID 20811636]; TERF2IP (BioGRID) [PMID 15383534]; TERT (BioGRID) [PMID 11274138]; TFCP2 (BioGRID) [PMID 31501420]; TGFBR1 (BioGRID) [PMID 19995547]; THRA (BioGRID) [PMID 17242407]; THRB (BioGRID) [PMID 17242407]; TLE1 (BioGRID) [PMID 35831314].
HSPA4 interacts with TLR4 (BioGRID) [PMID 22461698]; TLR9 (BioGRID) [PMID 30277474]; TNIP2 (BioGRID) [PMID 27609421]; TNK1 (BioGRID) [PMID 36736316]; TOMM40 (BioGRID) [PMID 15644312]; TOP2B (BioGRID) [PMID 35831314]; TOR1AIP1 (BioGRID) [PMID 35271311]; TOX4 (BioGRID) [PMID 20516061, 22939629]; TP53 (IntAct/BioGRID) [PMID 15004035, 17184779, 18223694, 20847049, 21268072, 23109422 and 5 more]; TP53BP2 (IntAct/BioGRID) [PMID 24366813]; TP63 (BioGRID) [PMID 33619536]; TP73 (BioGRID) [PMID 11238924]; TPD52 (BioGRID) [PMID 35271311]; TRAF2 (IntAct) [PMID 14743216]; TRAF3IP2 (BioGRID) [PMID 24120361]; TRAF6 (BioGRID/HPRD) [PMID 14702098, 16697380]; TRIAP1 (BioGRID) [PMID 15735003]; TRIM25 (BioGRID) [PMID 29117863]; TRIM32 (BioGRID) [PMID 28052117]; TRIM33 (BioGRID) [PMID 36261009]; TRIM63 (BioGRID) [PMID 28052117]; TRIM67 (BioGRID) [PMID 36215168]; TRMT12 (IntAct/BioGRID) [PMID 28514442, 33961781]; TSSK6 (BioGRID) [PMID 15870294]; TTC1 (BioGRID) [PMID 14503850].
HSPA4 interacts with TTC3 (BioGRID) [PMID 29290964]; TTC9B (IntAct/BioGRID) [PMID 28514442]; TTI1 (BioGRID) [PMID 20371770, 20801936]; TTI2 (BioGRID) [PMID 20801936]; TUBA1B (BioGRID) [PMID 35831314]; TUBB (BioGRID) [PMID 26344197]; TUBG1 (BioGRID) [PMID 10225950]; TUSC2 (BioGRID) [PMID 33961781]; TXN (BioGRID) [PMID 35831314]; TXNDC5 (BioGRID) [PMID 25500540]; TXNIP (BioGRID) [PMID 31669268]; TYRP1 (BioGRID) [PMID 16354686]; UBA2 (BioGRID) [PMID 35831314]; UBASH3A (BioGRID) [PMID 31659016]; UBE2L3 (BioGRID) [PMID 14702098]; UBE2M (BioGRID) [PMID 28581483, 31577950]; UBE3A (BioGRID) [PMID 19233847, 23040663]; UBL4A (BioGRID) [PMID 23246001]; UBQLN2 (BioGRID) [PMID 28716533, 30442662, 33991504]; UIMC1 (BioGRID) [PMID 23264621]; UNK (BioGRID) [PMID 25737280]; USP11 (BioGRID) [PMID 33567341]; USP13 (BioGRID) [PMID 33334891]; USP19 (BioGRID) [PMID 24356957]; USP39 (BioGRID) [PMID 26344197].
HSPA4 interacts with VCP (BioGRID) [PMID 16621797, 23383273, 35562734]; VDAC1 (BioGRID) [PMID 35271311]; VEGFA (BioGRID) [PMID 18211808, 23109422]; VHL (BioGRID) [PMID 23318261]; VIRMA (BioGRID) [PMID 29507755]; VPS35 (BioGRID) [PMID 35831314]; VRK1 (BioGRID) [PMID 28927264]; VRK3 (BioGRID) [PMID 28927264]; WDR5 (BioGRID) [PMID 35831314]; WDR82 (BioGRID) [PMID 20516061]; WT1 (BioGRID) [PMID 9553041]; WWOX (BioGRID) [PMID 24550385]; XIAP (BioGRID) [PMID 11606597]; XRCC5 (BioGRID) [PMID 22863883]; YAP1 (IntAct/BioGRID) [PMID 24366813, 25796446, 31501420]; YIF1A (BioGRID) [PMID 35271311]; YWHAB (BioGRID) [PMID 35831314]; YWHAE (BioGRID) [PMID 35831314]; YWHAG (BioGRID) [PMID 35831314]; YWHAH (BioGRID) [PMID 35831314]; YWHAQ (BioGRID) [PMID 35831314]; YWHAZ (IntAct/BioGRID) [PMID 15161933, 35831314]; YY1 (BioGRID) [PMID 18026119]; ZAP70 (BioGRID) [PMID 16888650]; ZBTB18 (IntAct) [PMID 35800763].
HSPA4 interacts with ZEB1 (BioGRID) [PMID 34462429]; ZFP36 (BioGRID) [PMID 20221403]; ZGRF1 (BioGRID) [PMID 35271311]; ZMYM2 (BioGRID) [PMID 18806873]; ZMYND19 (BioGRID) [PMID 16039987]; ZRANB1 (BioGRID) [PMID 35944360]; ZSWIM7 (IntAct) [PMID 31665741]; ZW10 (BioGRID) [PMID 26344197]; ZWINT (BioGRID) [PMID 35271311].
HSPA4 is in a complex with ACTB (CORUM) [PMID 15607978]; ASH2L (CORUM) [PMID 12670868, 15960975]; BAG5 (CORUM) [PMID 15603737]; C17orf49 (CORUM) [PMID 15960975]; CDC37 (CORUM) [PMID 14743216]; CHD8 (CORUM) [PMID 15960975]; E2F6 (CORUM) [PMID 15960975]; HCFC1 (CORUM) [PMID 12670868, 15960975]; HDAC1 (CORUM) [PMID 12670868]; HDAC2 (CORUM) [PMID 12670868]; HSP90AA1 (CORUM) [PMID 12670868, 14743216]; HSP90AB1 (CORUM) [PMID 14743216]; HSPA1A (CORUM) [PMID 15603737]; HSPA5 (CORUM) [PMID 12670868]; HSPA8 (CORUM) [PMID 12670868]; INO80C (CORUM) [PMID 15960975]; KANSL1 (CORUM) [PMID 15960975]; KAT8 (CORUM) [PMID 15960975]; KMT2A (CORUM) [PMID 15960975]; LAS1L (CORUM) [PMID 15960975]; MAP2K5 (CORUM) [PMID 14743216]; MAP3K3 (CORUM) [PMID 14743216]; MARK2 (CORUM) [PMID 14743216]; MCRS1 (CORUM) [PMID 15960975]; MGAM (CORUM) [PMID 15960975].
HSPA4 is in a complex with MYH10 (CORUM) [PMID 15607978]; NCL (CORUM) [PMID 15607978]; NONO (CORUM) [PMID 15607978]; NPM1 (CORUM) [PMID 15607978]; OGT (CORUM) [PMID 12670868]; PARP1 (CORUM) [PMID 15607978]; PDRG1 (CORUM) [PMID 14743216]; PELP1 (CORUM) [PMID 15960975]; PFDN2 (CORUM) [PMID 14743216]; PHF20 (CORUM) [PMID 15960975]; PRKN (CORUM) [PMID 15603737]; PRPF31 (CORUM) [PMID 15960975]; RAD50 (CORUM) [PMID 15607978]; RBBP4 (CORUM) [PMID 12670868]; RBBP5 (CORUM) [PMID 15960975]; RBBP7 (CORUM) [PMID 12670868]; RNF2 (CORUM) [PMID 15960975]; RUVBL1 (CORUM) [PMID 15960975]; SAP30 (CORUM) [PMID 12670868]; SENP3 (CORUM) [PMID 15960975]; SETD1A (CORUM) [PMID 12670868]; SIN3A (CORUM) [PMID 12670868]; SIN3B (CORUM) [PMID 12670868]; SP1 (CORUM) [PMID 12670868]; SUDS3 (CORUM) [PMID 12670868].
HSPA4 is in a complex with TAF1 (CORUM) [PMID 15960975]; TAF4 (CORUM) [PMID 15960975]; TAF6 (CORUM) [PMID 15960975]; TAF7 (CORUM) [PMID 15960975]; TAF9 (CORUM) [PMID 15960975]; TEX10 (CORUM) [PMID 15960975]; TLE1 (CORUM) [PMID 15607978]; TOP2B (CORUM) [PMID 15607978]; TRAF7 (CORUM) [PMID 14743216]; WDR5 (CORUM) [PMID 12670868, 15960975]; YWHAB (CORUM) [PMID 14743216]; YWHAE (CORUM) [PMID 14743216]; YWHAG (CORUM) [PMID 14743216]; YWHAH (CORUM) [PMID 14743216]; YWHAQ (CORUM) [PMID 14743216]; YWHAZ (CORUM) [PMID 14743216].